Organism: Homo sapiens
Source: Harmonizome dataset CTD Gene-Chemical Interactions
Set type: chemical
Association: gene-chemical associations by manual literature curation
Measurement: association by literature curation

Genes (9):
AHR, AR, CYP1A1, CYP1A2, CYP3A7, IFNG, IL5, NR1I2, TNF

Gene set: Diuron
A member of the class of ureas that is urea in which both of the hydrogens attached to one nitrogen are substituted by methyl groups, and one of the hydrogens attached to the other nitrogen is substituted by a 3,4-dichlorophenyl group. (Chemical Entities of Biological Interest Ontology, CHEBI_116509)
Link: http://ctdbase.org/detail.go?type=chem&acc=D004237
